Organism: Homo sapiens
Source: GTRD 20.06 (part 5 of 5)
Method: at least one ChIP-seq meta-cluster of the factor in the promoter, -1000 to +100 bp from the transcription start site

Bound genes, continued:
SETDB2, TPM3P9, MFSD12, BCYRN1, MSRA, PEG10, RAMP1, ENSG00000234142, XRCC5, ERO1A, SNHG17, ZNF503, SLCO2A1, RMND1, POLR3F, TTBK1, AGA, GEMIN2, ENSG00000231294, MARCHF8, AC245014.1, OGDHL, ZNF878, PTPRH, DGKA,
MSANTD4, ADH6, NOMO1, DMXL1, TRAF5, RAMACL, CPEB3, SLC4A2, CREM, COLCA1, IRF2BPL, AGFG2, MRPS16, DYNLT2, PPP6C, ASB13, ZCWPW1, ENSG00000229498, TYW3, ATF7IP2, NDUFAF1, MRPL14, ENSG00000267278, POLB, CYP27A1,
WBP1, PPP3CC, RPS4X, MOCS2-DT, FLRT3, DHDDS, SMAD2, MBLAC1, LOC124902453, RIN1, CHPT1, GMDS-DT, MICU2, AKT2, TRPM4, HIGD2B, ZNF66, SSBP1, HCFC2, GNB2, APOL4, ENSG00000255992, UNC79, MGRN1, ARL14EP,
AC233992.1, AP2M1, PEX14, CYLD, UQCC1, SEC22C, RHOBTB1, LOC124907890, RUNDC1, NKRF, TSPAN13, SRRM1, ZNF335, LINC02458, ZFYVE19, MCMBP, STX8, GALE, LURAP1L, AC120498.10, ENSG00000225407, ZNF569, ZNF606, ELAVL1, TYW1,
ANAPC16, SOS1, HIPK2, FZD4-DT, RITA1, CORO7, LITATS1, TMEM255A, BSN, VPS52, SAP18, ENSG00000111850, MCM7, ARRDC1, SNHG33, DLX6, TMEM63A, ZNF708, WDR46, PBXIP1, ENSG00000255254, ENSG00000234571, RBPMS, PLXNB1, FYCO1,
EDEM2, LPP, AC117383.1, LUCAT1, HVCN1, RNF216, APP-DT, ENSG00000268173, SULT1A2, H2AX, ZNF516-AS1, SKI, XRCC4, CYP3A43, HDLBP, KDELR2, EIF1AY, SPAG7, CCT7, BCAN-AS2, TESK2, ENSG00000105793, COMMD9, SPRYD7, TOB2,
RANBP10, TJAP1, ZNF485, ODR4, AC006238.1, HK2, RINT1, ENSG00000228274, SAP130, H4C2, NICN1, VAMP3, NDUFA8, RCHY1, SH3GLB1, ITIH1, RPL10, DNAJC6, MRPL32, EIF3M, QARS1, SLC31A1, ANKRD40, SLC25A17, DPF2,
GTF3C2-AS2, KXD1, ENSG00000258658, RN7SK, ENSG00000227573, RPL35AP17, HM13, CXXC5-AS1, NUBP1, AL139384.2, CFAP57, ENSG00000223768, LINC01607, ENSG00000271727, IFT70A, CEP63, AP001107.2, CST6, ZNF446, PIGH, GNPNAT1, SLC28A1, ENSG00000214106, UQCR11, ENSG00000224616,
TKT, CEBPA, RANBP9, MON2-AS1, SSBP4, SELENOK, LLGL2, AFG2B, CBFA2T2, LOC105370532, OXA1L-DT, MUL1, NEURL3, NOD1, EXOC3L4, GUCD1, ENSG00000233098, RETREG3, RNVU1-21, GLB1, AXDND1, HIVEP1, ABHD12, SRGAP1, CDC23,
RPL8, AL512625.2, ZNF77, LRMDA, ACAD11, FBXO6, WDR18, RFC3, SCUBE1, EPSTI1, ZNF652-AS1, ENSG00000272277, KCNK7, CAPZA2, MAGED1, TANC1, TXNDC15, MIR6771, NEU3, B3GALNT2, ENSG00000268061, ABCF2, BET1, C7orf57, MIR148A,
FAM86GP, HSD11B2, AC023509.3, RASL10B, AC009509.2, USP28, NDUFB2, ENSG00000260669, CATIP, AGO1, GPX2, MIDEAS-AS1, XAF1, TMCC3, IRF3, XRCC6, ENSG00000214559, CDC42SE2, LOC124901582, NIFK-AS1, APEH, PUF60, SMG1P3, ENSG00000248861, ZBTB25,
H3C11, ENSG00000255198, PPP1R21, ENSG00000280233, PDIA6, AC118553.1, PPP3CB, HSD17B8, FAM217B, F2R, PPP4C, SAXO1, CEP76, PLEKHA8P1, SCAMP3, ATP6V1B1-AS1, CHCHD6, TAF1B, SIKE1, PFKFB3-AS1, VNN3P, GTF2A1-AS1, CWC15, ENSG00000234832, ENSG00000270775,
TSEN54, BRF1, ADGRF3, ENSG00000254363, PSME1, LINC01431, RNF169, ZNF611, ENSG00000279423, OCEL1, KIAA1586, ENSG00000227710, STRIP1, SNU13, MED22, TRUB1, GANC, SH2B1, WHR1, CDC73, CISD1, ENSG00000259910, LINC02482, IFT54, ADAM17,
AC020910.5, MIR6089, ENSG00000270711, TECR, CLDN12, AC124861.1, PPM1L, PTMS, AC231533.1, CDKN2D, SAMM50, DOP1A, FSD1L, PPID, TRIP11, ENSG00000216331, GHITM, TXNL4A, SP3, Telomerase-vert, ENSG00000272662, SLC60A2, CEPT1, ZNF689, ENSG00000158747,
M6PR, TUT1, AC004156.1, LINC01704, NUP37, LY6G5C, CHI3L2, TRIM45, IDH3A, AFMID, ENSG00000226200, TPX2, PRADC1, MTMR14, LINC03143, HNRNPLL, NDUFAF6, FRMD5, G6PC3, KLHL22, JAGN1, CDC5L, MZT2B, ENSG00000262691, PLEKHA8,
POLR2C, UVSSA, ZNF687, SULF2, EEF1A1P45, ERCC6L2, HOXC-AS2, ACP1, NUP50, MYC, MAP2K5, TNFRSF10B, CDR2L, ELF4, LMTK2, KATNB1, ZNF25-DT, HAAO, TMEM263, CSTBP1, ZNF563, FPGT-TNNI3K, WDR82, ABCE1, IKBKB-DT,
BAMBI, SSTR5-AS1, ATP6V0D1-DT, GSAP, SHROOM1, EML3, CYP2U1, GALNT3, ATMIN, RBM26-AS1, H6PD, CDC16, ZNF252P-AS1, MIR4479, AC133550.3, DPY19L3-DT, ELP4, ACSL3, HYAL2, CHCHD3, SULT1C2, PBX2, KCNC3, ENSG00000272282, ICE1,
SAMD4A, MRPL40, ZNF664, SSUH2, CNOT1, USP14, ARG2, ZNF169, LINC01572, LOC107984851, ZNF763, SERTAD1, LINC02733, PLOD3, ACTN1-DT, ADAMTS13, ZC3H15, TMEM9B, MYBBP1A, RNPC3, YTHDC2, DHRS2, AC006504.7, TSPYL2, ENSG00000258186,
ALDH5A1, VPS37A, TAMM41, METTL21A, NDUFB6, LMNB1-DT, ENSG00000267001, RASAL2-AS1, AHR, BMPR1A, ENSG00000124593, ENSG00000273701, CERS6, BRWD1, HNRNPA1, THSD4, ENSG00000260219, SETD5, ZNF274, MMADHC, VAMP5, AJ003147.1, SPRY2, GPR17, TMEM147-AS1,
USP10, SPAST, DNAJC2, APOC3, ENSG00000256966, DTD1, SREK1, THAP8, ZNF329, SRXN1, OSBPL10, PGM5P2, GSR, TFAP4, PLEKHM3, GGACT, CARMIL2, DAPK3, CDCA2, ENSG00000219993, ZNF431, ENSG00000269139, ARIH1, ZNF644, ENSG00000245552,
AC022364.1, ALDH9A1, SV2A, TCEANC2, AC020558.1, ENSG00000237494, CRTC1, PIGU, ENSG00000279122, USP46-DT, ZC3H4, POLR2E, LAMP1, KRT7-AS, DNAAF8, PPA2, AC117386.2, ZC2HC1C, ZNF227, RPP30, ENSG00000244879, C17orf100, ERMP1, ZNF562, RPL7P44,
CORO2A, C11orf71, IFT172, STIM2, HSPB6, VTRNA1-2, CD101-AS1, TM9SF2, MOB1B, ENSG00000248693, HSD17B10, HMCES, PEX26, AL139230.1, AC073842.2, EML2, CFAP119, FERRY3, RNF185, LMNTD2, FAM13B, CAP1P2, TPD52L2, NRTN, DTWD2,
ENSG00000235010, AC064807.3, RNU6-433P, TBCEL, TFB2M, SETMAR, TMSB10, KIN, ENTPD1-AS1, ZNF460, NAA60, MIR4492, PPP1R12C, TULP4, ZNF564, PYROXD1, RRP15, PRDX3, RPS10-NUDT3, C2orf69, AC053503.5, GGNBP2, PRRC2A, C14orf119, ZNF282,
MIR4278, CAPNS1, ARG1, SPEF1, SRGAP3, SKAP2, ZNF570, ENSG00000258881, LOC105371240, PDGFB, MTCO3P12, CAMKMT, NFIL3, CDC20, PIGZ, MMAB, TMEM14B, ZNF318, SNX22, GLRX5, MED29, CERS4, DVL2, TSEN2, MRGPRG-AS1,
ARHGAP24, GASK1B-AS1, TM7SF3, FUCA2, MCU, NGRN, UBR4, ANKLE2, LRP4-AS1, ACAT1, OLIG1, NFKBIB, SNAPC4, ENSG00000218175, SOCS1, OSR2, ENSG00000234535, AP001172.1, TMEM167A, FUOM, FLCN, ECSIT, AC092431.1, ZNF780B, FBXL20,
ANKRA2, SLC33A2, FBXO24, AC068205.1, ARHGAP1, MAB21L3, STAT4-AS1, TMEM18, MIGA1, FKBP14, PCLO, ENSG00000261717, SPTLC2, CLCC1, LOC101929566, ZNF571, CD300LG, CLOCK, AC024267.6, H2BC17, QTRT2, PTK6, MCM10, THBS4, INTS7,
FBXO38, YAE1, STIMATE, PHF21A, Z99758.1, ZNF233, HS3ST3B1, ACOT9, AL022100.2, LOC124900409, ERCC1, LOC105369728, RPL11, ENSG00000268858, DDC, EHBP1L1, ESRP2, UNC45A, AC126763.1, AMMECR1, EMILIN2, ENSG00000274915, FNDC3B, SH2D3A, PAQR9-AS1,
ENSG00000272888, MMS22L, CDC50B, HOXD3, VRTN, COMMD3, CLTA, CCT5, ST7-AS1, NDUFS2, PCBP4, CRYBB2P1, FBXL6, AC008738.1, SOWAHB, SMC1B, CCL3-AS1, CDC25A, LAPTM4B, DNAJC11, PWP1, ENSG00000250644, ARPC3, PHB1, MED21,
LOC124905119, TMEM64, CPNE4, AKAP10, CD63, AP002761.2, FOSB, CAP1, CCDC69, ZNF189, ZNF843, ZNF582, MMS19, ENSG00000238290, MACROD1, PRNP, ENSG00000272921, HPCAL1, FBXO4, RMDN2, AL132801.1, TPGS2, ZFP36L1, PTPRA, MRPS6,
ANKMY2, PEX19, COX7A2L, ENSG00000151327, TATDN2, PHF6, ETFA, C18orf54, KRCC1, MIR618, RIOK1, AC022498.1, CLPTM1, H3C4, ENSG00000278400, DRC2, GCA, RRM2B, AC134043.2, LRRC75B, RMRP, ZNF613, ENSG00000263934, UBE2G1, GART,
IQANK1, LOC100420879, ADCY10, LINC00607, FGD4, GNAT1, NAV2, ALPL, OGFOD1, ZZZ3, CDK8P1, PXYLP1, ENSG00000271380, HPN, AP2A1, HNF4A, NOLC1, UBALD2, DZIP3, ZNF594-DT, PTGS2, LARP1B, C17orf67, IGF2BP3, KCNQ2,
SLC35F5, GLUD1, HAUS1, AC016876.3, OTULIN-DT, AL138885.2, ZNF354A, HEATR1, MEF2C, LINC01990, ZBTB7A, SLC2A13, RNF4, ENSG00000204860, ENSG00000228903, ENSG00000229582, HEMK1, MAK16, ENSG00000281656, RAB3C, ENSG00000180385, TBX2, ADGRL2, ENSG00000236617, RAPGEF2,
SLC22A23, STAT6, PGCKA1, LDHD, NXN, PTCD1, LATS1, RNU5E-4P, ENSG00000257512, ENSG00000229407, ENSG00000226435, ENSG00000203441, EFCAB5, SELENOO, C10orf88, USP32, ZNF398, ETFBKMT, ZNF48, ENSG00000258101, ENSG00000273734, BIRC3, HNF4A-AS1, JPT1, KIF13A,
STAMBP, PSMA5, CCT4, DENND6B, FAIM, DDA1, ZNF84-DT, HECTD4, NACA, LINC00910, AC009093.4, SIAH1, AC022154.1, C2CD4A, TCF7, RB1, SERTAD3, PTS, CASP3, RNU6-678P, MIEF1, PLCD3, BLTP3B-DT, NOTCH2P1, SNORD12C,
LOC124900275, C1RL, TMEM41A, TAF10, AKIP1, PKDCC, AL356859.1, ENSG00000275693, MTCP1, TTC28, ANKRD34C-AS1, ENSG00000268400, PIEZO1, QSER1, MAP3K12, PFAS, GPHRB, CDV3, MPPE1, SLC12A1, EXOC6B, EHHADH, NTPCR, MRPL11, LINC01890,
EIF2AK1, NDUFAF3, PPP2R5E, GTF3C1, ACO1, AC012313.9, AL691403.2, NFYC, SAXO2, AC006213.2, ZC3H6, SRCIN1, PC, MAGOHB, TGFB2, ZMYM4, MIR4645, TM4SF5, WDFY2, ESYT2, ENSG00000256566, ENSG00000229167, AC093512.1, AL359710.1, PINX1,
CATSPERD, ST3GAL1, METTL8, TCEA1, AK2, PRTG, DAPP1, OTX1, RIC8B, MIR5087, ENSG00000271443, SNX12, TENT5B, MIR301B, MIR548H2, WTAP, MIR7-3HG, C12orf74, PELI1, RIOK3, RNU5D-1, NCKAP1, ODC1, MYOM3, OSGIN2,
AC007491.1, ENSG00000244627, IGSF9, OCIAD1, B2M, CALD1, FRAT2, MDK, UBR2, MRPL30, EVA1B, SMIM15, SYT8, FAR2P3, AL020997.2, LINC00863, FLYWCH2, SLC25A44, AC093503.1, SYNPO2L-AS1, CYFIP1, SEC61A1, PDPR2P, SEC24B, AHNAK,
TK2, ZFYVE28, KCNB1, ENSG00000225138, AC008063.2, DDOST, SLC26A6, RANBP6, ARHGEF10L, MAPK8, ENSG00000270069, CCDC126, SLC35A1, KHDRBS1, ELOVL6, GNB5, ARL5AP3, ZNF879, ABLIM1, TBC1D14, AL136309.4, METTL17, ADAMTS17, MIR4673, RFC2,
ATP8B1-AS1, BFAR, COPS9, MAP2K5-DT, ADH5, UTP20, SCG3, ENSG00000257252, MRPS27, PAK2, ECI1, LHFPL4, SAFB2, SLC2A4, RSPH14, STXBP2, BCAR3, CTDP1-DT, PRKDC, U2AF2, RAC1, FOCAD-AS1, RRS1, TBC1D10B, ENSG00000279744,
KIFC3, SLC25A38, PERP, POLE3, FKTN-AS1, TMC4, KIF23, RAB13, ZSCAN22, SMG8, PSMD9, CCNJ, ENSG00000228667, SMIM9, PDP2, TMEM97, GLS2, A2M-AS1, ALDH1B1, SRFBP1, SELENOOLP, ENSG00000225978, AL049780.2, RAB43, ZNF174,
ZNF699, RBM4B, ENSG00000249673, TOR1B, ENSG00000235020, STT3A-AS1, DDX19B, ENSG00000205794, AC026369.2, PIP4K2C, ENSG00000280157, EPB41L2, CENPK, SPG21, ENSG00000196114, LACTB2, LINC02209, SETD4, TPRN, IFT46, DLST, ZBTB14, SF3B1, SLC25A26, PABPC1,
TDRKH-AS1, TBKBP1, ITSN2, DCAF6, EFEMP2, CDPF1, CNOT10, LOC101928796, IER3, COXFA4, DNAJC1, GALM, RFX5, SPACA5, LINC02499, IVNS1ABP, SLC25A10, ZNF816-ZNF321P, TOMM5, RETREG2, AC090229.1, MIF4GD-DT, BRF2, IKZF2, ENSG00000260101,
BTBD18, COXFA4L3, DENND4A, CALCOCO2, APBB2, CA13, GATA3-AS1, ENSG00000223478, P2RY6, ENSG00000177337, PUS7L, AP001107.3, MICA, MMUT, SECISBP2, LOC124904137, PTGES3, LPCAT3, PPP5D1P, P4HA1, C19orf44, ISM2, ENSG00000245904, EWSR1, SCYL3,
C1orf50, ELP6, NOC3L, EIF2B1, ALDH3B1, SMO, ENSG00000267022, DCTN5, CAPN2, C1orf220, DYDC2, GRK2, METTL3, CAPS, CABIN1, NEIL3, GPRC5B, SLC25A20, ZDHHC8BP, LCOR, SNX30, NDRG1, PLS3, LRRC59, MRPS12,
STX18, ENSG00000273015, EIF1, TMEM143, ENSG00000215838, RTBDN-AS1, LINC01336, CASP1, PRC1, ZNF646, CYP17A1-AS1, RMP24, USP35, AC092941.1, ARPP19, VPS25, UBB, ALG8, NDUFA2, CCDC59, ENSG00000272146, TCP1, ZDHHC16, PPHLN1, PAXBP1-AS1,
TIMP2, VPS13B, HMMR, IPO5, SCN4A, ENSG00000227295, SCN1B, AGGF1, SHOC2, LACC1, CDKN1B, CNPPD1, PYGO2, H3-3B, GDI2, SUN2, ENSG00000239445, DYRK3, ZNF281, TPI1, ENSG00000231802, YOD1, ENSG00000227201, MIR648, CARNMT1,
ARHGEF28, FNTB, ENSG00000260729, PIERCE1, PACSIN3, STX5-DT, WDR1, AC002128.2, AP000997.3, PHF19, CIRSR, TMX2, BRD2, FKBPL, KIAA0753, IMPA1, MICU3, MUCL1, PEX13, TOM1, AL031848.2, HRH3, AHDC1, NIN, AC024909.1,
CENPU, NT5DC3, CLK4, VMA22, PPL, USH1G, MAPKBP1, TEFM, ZNF568, ID2-AS1, TM2D3, LYPLAL1-DT, RN7SKP175, DCLRE1C, ZNF436, BLZF1, MIR4258, AC021180.1, ENPP2, SETBP1, BRK1, ENSG00000260302, AC018521.2, PDCD2L, UFD1,
PIR, ZNF669, STARD7, ENSG00000279283, ENSG00000221990, AC009720.1, SKIC3, ATAD5, HAGH, CNPY4, RBBP5, PLCB3, RNF41, AL133551.1, TRMT10B, ZNF414, TFAP2C, GRIK4, MED25, AC008734.2, GINM1, SLX4IP, SMYD3, LHPP, INTS3,
PSMD7-DT, GOLIM4, ATXN2, ZNF56P, ENSG00000173366, PPP1R37, APC, SREBF2, AL359182.1, ETV6, TMEM37, AHRR, MSL3, USP39, AKAP7, POLR3H, FBXL14, TRIM25, ENSG00000213536, MTND6P4, ZBTB35, TMEM161A, STX4, ENSG00000264575, STPG1,
IL17RD, NOMO2, NREP, FGL1, ZNF420, MAP3K4, NDUFAB1, BBS1, POP7, ENSG00000235084, DYRK2, BLOC1S3, FBXO28, NAT8, SLC1A4, TRIP10, ENSG00000225880, ENSG00000164053, IFT20, ENSG00000271938, CCDC74B, POM121L2, PRRT3-AS1, AC135782.3, AC009126.1,
APOE, ENSG00000255045, ENSG00000232104, MIPEPP3, TWF2-DT, METTL6, SNHG11, RNVU1-3, RBM43, SLCO4C1, JMJD4, BBLN, ANO6, PITPNM1, IQCC, ZNF587B, FBXO8, PIM1, ATAD3A, LOC124904072, NEIL2, PANK1, ATP6AP1-DT, SAMD4B, CYP8B1,
CRYZL2P, PRRG2, VCPKMT, PHLDB2, SKIC2, NODAL, H1-9P, BCL2L12, CCDC6, ARL5A, CNKSR1, PRKCI, INPP5B, NUDT6, PPP4R2, ZDHHC1, AC007637.1, ENSG00000279257, COX6B2, ATP2B4, AC087752.3, ENSG00000272741, PPM1K, YJU2, FCGRT,
MITF, THAP6, MAGEB1, RAB4B, EPS8, YWHAG, DNAJA1, TONSL, CZIB, KRTDAP, ACTR8, MIR375, EPS8L2, ENSG00000267852, ZDHHC12, SMAD6, USP19, IZUMO1, TTF2, SKOR1-AS1, FARS2, TGFB1, ENSG00000213204, RBPMS-AS1, NOC2L,
GCH1, PPEF1, SEPTIN8, LINC03064, GIT2, SNHG31, PPP3CB-AS1, COX7C, MARCHF6-DT, KDM4A, MTRFR, TKFC, ASTE1, FIP1L1, ENSG00000261575, TRABD-AS1, KPNB1-DT, LIN7C, TAF2, SNX29, SLC25A15, MIS12, ARID1A, DBN1, AL157400.3,
TOM1L2, IFT80, AMDHD2, AC131235.3, GNL1, ARPC1A, RUNDC3A, TMEM134, ENSG00000273155, WAPL, AP001437.1, LIPA, ZNF862, MRPS25, ENSG00000236514, ENSG00000260285, ALOX12P2, NFYB, KIF12, ADPGK, CBX2, AL359711.2, HOXA1, C6orf47, AGPAT1,
TMED7-TICAM2, DNA2, ENSG00000227014, DPH2, LGALSL, PLEKHH2, DDX18, SC5D, ABI1, PER2, PDCD10, VWA5A, NFYA, TAX1BP1-AS1, PARP16, ENSG00000256646, GNB1L, ANKRD6, LOC100420066, TSC22D2, PRRG4, GOT1, SUV39H2, DICER1, SLC39A7,
MTA2, ENSG00000239969, MCAT, PRMT5-DT, CYFIP2, PKMYT1, TMEM138, ATXN7, RABGAP1L, KIAA0513, LOC388282, TTBK2, CMC4, BAG5, ADORA2A, CAB39, STRIP2, EXD3, NQO2-AS1, AFDN, TRIP4, LPIN1, NBPF12, NARS2, SPATA4,
DICER1-AS1, RN7SL635P, XTBD1, ADM, ENSG00000248740, PLA2G6, LINC02643, HINT3, PXDC1, SP140L, MYCL, BCO1, EEFSEC, ENSG00000275674, ENSG00000280178, SPOUT1, SMIM14-DT, CD2BP2, TNRC6A, ETV7, NUDT5, DEPDC5, USP40, LYAR, AGBL5-AS1,
LMBRD2, REL, ENSG00000226242, AL357054.4, CCDC124, ENSG00000256950, GEMIN8, PRRT1B, AC091062.1, ENSG00000246889, DDX59-AS1, PHF11, AC020656.1, ENSG00000280916, WBP2, LINC01011, EIPR1, AC128709.3, SLC25A18, ENSG00000259900, RTL10, MRPS30-DT, LEPR, H2BC26, STXBP5-AS1,
PHOSPHO2, HADH, ENSG00000267416, PRKAR2A, MCUB, RPF2, DDX39B-AS1, TAF5, ENSG00000265794, CDHR2, MTNAP1, LRRC74B, PLD3, ENSG00000231160, MTDH, LRRC4C, CRYZL1, AC007601.2, C2CD5, UPK2, CEP162, ENSG00000260352, TENT2, ENOSF1, MEN1,
ENSG00000204060, AC091271.1, ALG11, AC011586.1, PCTP, CHIT1, UCKL1, EPS8L3, MIR4733, ZNF268, ZNF33A, ZNF503-AS2, TTL, DYNC1LI2, CSNK1A1, RSF1, ENSG00000251279, ENSG00000245750, UNK, ENSG00000228201, AC114730.1, DLGAP4-AS1, ENSG00000229672, SRP72P2, GPR176,
LINC03100, R3HDM2, ZNF701, PJA1, AC026803.2, MMD, COMMD1, RNASE11, RPH3A, ENSG00000254699, ENSG00000269145, CRADD, AC008403.3, GPSM3, DPAGT1, CAMK2G, EWSAT1, PRR11, PCNA, SNX11, TMEM219, STK25, NUDT13, CKLF-CMTM1, PAQR3,
RNA5SP283, TPI1P2, SNHG4, SAPCD1, RIBC2, IGF1R, AC011466.3, AC092941.2, ENSG00000230952, AC145285.6, KMT2D, CSTF2T, SNAPC5, WDR48, ENTREP3, PRKD3-DT, PLTP, NBEA, UBA3, SCFD2, NQO1-DT, NEMP2-DT, ME3, COCH, LEPROTL1,
RN7SL36P, CCDC14, ENSG00000263020, NDUFV2, EML4, SLC13A3, ZKSCAN1, NOA1, ABALON, LOC105376060, H2AC21, RALY, SNORD82, PCBP1-AS1, BCDIN3D, KYAT3, NBR1, LOC100506405, SNX27, ASH1L, ROM1, HIBCH, EID2B, C8G, DOC2A,
AGR2, ACYP1, TMEM217, PARD3B, SH2D5, AKAP17A, ADAM28, RNU5A-1, TFPI, ZNF836, ENSG00000224157, CACYBP, GRM1, GALNT6, ENSG00000275634, CDK6, FBXW8, CSTPP1, MIR4757, APBA3, SPAG16, AC073283.2, MAPK8IP1, PPM1D, LOC124900339,
ENSG00000267314, RAB19, ENSG00000277602, ENSG00000257159, AC107884.2, ZNF263, ELAC2, FAM86C2P, MGST2, EDRF1-DT, AC008438.2, MAT1A, DERL1, RRM1, ZFPM1, WSCD2, AC007881.3, PPP1R15B, GATAD2A, MED24, CLCN7, AC009163.6, UBE2H, LOC101928893, POP1,
MRPL45, ENSG00000175170, TBC1D16, ENSG00000273269, BMS1P4, CHRAC1, SH3BP5, BAK1, ZNF484, AC013762.1, SOCS7, LIMA1, PCNX1, ENSG00000243300, AAAS, UBL7, MYL6, MARF1, MIR203A, MAT2B, ZKSCAN2, ZNF397, LINC02028, SNX5, AC016738.1,
DNAAF4-CCPG1, CEP44, ZNF585A, HIRIP3, SMCO4, GLCE, USP7, ENSG00000279663, FCHSD1, CETN3, SLC9A6, ZNF276, ENSG00000280530, LOC100996437, PKLR, CCNO-DT, ROCK2, RN7SL542P, CDH3-AS1, ENSG00000233975, PCID2, KAZALD1-DT, NUP43, SMIM20, NEO1,
GTF2H3, RANBP2, EDRF1, MFAP1, PPP1R9B, ZSCAN16-AS1, AL512652.1, TSPAN10, AC100791.1, GHRL, LINGO1-AS1, KCNH8, SMDT1, MAFA, LOC105375743, SUMF2, RAB17-DT, PIGM, SNX8, ZFP14, LOC105377329, MAPRE2, MIR3912, DPM3, PAFAH1B1,
PSMC3IP, IPPK, MED13, MIS18A, ENSG00000283228, PARP1, ITGAV, AC024651.2, PPARGC1A, AL049796.1, INO80B, ENSG00000237004, ENSG00000250654, MIR548AJ1, RPSAP31, FHIP1B, ENSG00000259171, TRAPPC6B, WARS1, SRD5A3, RPS17, SMUG1, ENSG00000261054, GUSBP5, C1GALT1C1L,
PRDM10, SUCLA2, SLC2A8, LOC100652758, GNB1-DT, SERTAD3-AS1, TAP2, USP2-AS1, DDB1, DDX60, TIMM21, AC091045.1, LOC102723305, NUPR1, STRAP, SNF8, ENC1, LEPROT, SNHG15, TMEM109, PRKAA1, GLCCI1, ZNF7, ARHGAP44, FAM117B,
ENSG00000231154, AC015911.2, GCK, ZNF487, TXNRD3, AC099524.1, ZNF408, CEBPZ, ZNF615, ENSG00000283219, ZNF852, ENSG00000279859, GET1, FAR1, ZSCAN30, ARCN1, RWDD2A, G3BP2, MORC2, ENSG00000262728, HMGB3P22, MICB, PSME2, OAT, CTR9,
SAP30L, MAPKAPK3, BBS10, NOSIP, POMK, EXTL3, AC025271.3, MIR574, MIR3181, FOSL1, ESYT3, AC022098.2, RPS10, RAB8B, ENSG00000270919, AC027682.6, DHFR, ENSG00000255966, ENSG00000258704, ZBTB9, ENSG00000260233, TBC1D2B, ENSG00000267002, ENSG00000279048, RGS9BP,
ATXN7L3, JARID2-AS1, GPATCH11, MSH5, ILF2, AP001469.3, ENSG00000202360, INTS9, OARD1, BRMS1, LOC105372295, CHM, POLDIP3, SPPL2A, MARK2, CARS1, ANKHD1, VPS33B-DT, PCBD1, DPH7, SSU72, FLJ33534, SCLY, AC008667.3, RAMAC,
BLOC1S1, LONP2, ENSG00000232508, ETFDH, MIF4GD, ATOSA, HSPBP1, MOK, BOLA3-DT, EPRS1, ENSG00000249240, IL23R, MFF-DT, SPEN, ZNF586, DSEL-AS1, TMBIM6, RPS20P9, POLR3B, ENSG00000272663, UBA7, MZT2A, TNFSF4, ENSG00000145075, HOXC9,
POM121, SPRTN, ENSG00000283023, PCIF1, IL18BP, AGAP1-IT1, ENSG00000257545, DSTYK, TFE3, EMC8, JPT2, TMT1A, KRTAP5-5, ENSG00000246898, ENSG00000260874, PLG, ZNF747, GLB1L, AC015795.1, LINC02274, CUL9, MIR3153, SNORD48, LOC107985433, WDR20,
MPND, GID8, GEMIN7, PRKCE, AC018761.2, DDR1, TOR4A, ENSG00000236751, VIP, C19orf25, POLR2M, ENSG00000274269, EIF2S1, AL118558.3, DNAJC25-GNG10, CREG1, AC067930.1, ORMDL2, ARV1, RUSF1-DT, OPA3, TMEM220-AS1, COMT, RPUSD2, SRARP,
NDUFA6, ENSG00000165121, SEMA6C, ZSCAN2, ACACA, AL163953.1, FGA, ENSG00000259235, CPB2-AS1, RLF, CATSPER2P1, GABARAP, FTL, DIDO1, STXBP3, TTR, ENSG00000280744, ENSG00000264300, AL008635.1, TIMM29, LRRC37A5P, ZNF790-AS1, DTNA, MOCOS, BHLHE40,
ATP6V1D, AC104695.4, NRBP1, SNORA16A, MLLT10, CUL3, ENSG00000167774, PLEKHG3, TBC1D8-AS1, LOC105371430, TRMT1L, JAML, ENSG00000230555, ENSG00000273272, SIRT1, SMIM19, SLC25A37, ZNF511, ENSG00000271741, PPIH, ZCCHC7, EIF3D, TRAV40, BUB1B, ENSG00000230570,
LOC102723324, DNAJB1, FBXO44, SCARNA16, PRKAR1A, GPANK1, RAB33B-AS1, ENSG00000280277, KRTCAP2, WDR45, TMTC3, BUD31, ENSG00000237021, RNU5E-1, LIAS, CCDC175, PACS1, PDCD6, TPP2, ATP6V1H, MSH3, G6PC1, CFAP184, ABT1, ATF2,
YBEY, PPP6R1, NUFIP2, TTC16, TDG, ZNF436-AS1, ARHGEF18, ATL3, ENSG00000261147, SENP3, E2F2, ENSG00000254929, FBXO46, TBX1, CHFR, PI4K2A, ST20-MTHFS, ARHGAP31-AS1, ARFGAP1, ARHGEF39, STEEP1, ZNF654, CRIM1-DT, TAPT1, RALB,
PBDC1, RBAK, OSBPL7, ENSG00000229036, USP20, STAU1, AL645608.8, FARP2, AIG1, THUMPD1, SINHCAF, NQO2, FLJ46284, ENSG00000280367, MSL1, RAB3IL1, SNX13, YTHDC1, ENSG00000228917, MEGF8, ENSG00000258325, SDC1, MLX, LMF1, DDX42,
RPRD2, DENR, CUL4B, ZBED6, CHADL, ATG14, RPS6KC1, TERF2, PIGQ, SNRPB2, RPL13A, GUSB, JSRP1, HM13-IT1, MAN2A2, ECI2-DT, AKAP9, MBP, ALG6, SELL, RPS9, FXR1, JAG1, ENSG00000269954, ENSG00000237945,
LEMD1, PLEKHA6, CHORDC1, KDM6B, ARHGAP17, AC068724.1, DIO2, KIFAP3, CTXN2, ARRB2, RLIM, ENSG00000272677, AC008763.1, SAV1, YIPF5, AUNIP, TRIM22, MED16, LINC01399, ENSG00000267120, ENSG00000270507, ECHDC1, ZNF791, MCOLN1, C6orf62,
ENSG00000265293, KBTBD8, SSBP2, PEBP1, GJC3, STEAP2, PWWP2B, C8orf82, ENSG00000277830, RHEB, RNF152, AP4E1, ZIK1, PCDHB6, BOC, RNY4P10, AC074044.1, C19orf48P, SPRY1, CHRNA5, RNF32, RIPOR1, TRDMT1, CCDC144CP, SELENOT,
RAD51B, SPEG, ARHGAP25, CALM2, CTDSP2, IL6ST-DT, CKS2, ENSG00000281348, DMTF1, LINC03146, FRMD6-AS1, ZZEF1, CCNDBP1, ENSG00000270347, MIR4638, ORMDL3, ZNF260, PHC1, POMP, MKLN1-AS, AC044849.1, IFI44, IFRD2, ERLIN2, UBE4B,
CARM1, CCDC47, STK4, STAT4, ERVK3-1, DHX37, ENY2, RN7SL3, DHX33, ENSG00000267530, ENSG00000230216, PDSS1, TIGD7, ZDHHC6, AL158832.1, AC124067.4, MRPL28, WDR81, CIB1, SLC35A5, PFKM, SLC27A1, NPM3, ISOC2, AP1G1,
ENSG00000259363, SUGT1-DT, ARMC7, ENSG00000254621, MELTF, MEF2D, STAT1, TIMM8A, STX7, LRP12, CMTM6, FMR1-AS1, H3C12, H2AC15, AC005786.2, C10orf88B, ALAD, PIBF1, KLHL24, MFGE8, CARD8, AHSG, ENSG00000273106, RAN, MANEA-DT,
NIBAN2, RAB37, BAIAP2, CACUL1, ELOVL2-AS1, RBM19, LOC101929657, ENSG00000259788, XPC, OSCAR, MIR6821, HERPUD2, RPAP2, ST6GALNAC2, ACD, ENSG00000227702, RUSC1, HOOK3, LRPAP1, ELOVL2, ZNF292, PKD1P6, ZNF672, CRISPLD1, MVB12A,
PPIA, PALMD, ENSG00000260281, RNU6-92P, ENSG00000259712, IFT88, CPT2, RTKN2, GNAT2, DDIAS, SDK2, CNIH4, HSDL1, AP3M2, HTR1A, REG4, RNF39, DRC9, RAP1GDS1, CFAP74, SHTN1, TRIM33, WASHC3, CRHR1, SVBP,
ANKRD50, MYOF, CMTM4, ENSG00000259238, ZWINT, DDX10, NKX2-1, PCNX4-DT, MRPS17, MARCHF3, UNKL, WBP11, NCOA7, HEATR5A-DT, KIF9, ROCK1P1, WDR27, ENSG00000249378, DCPH1, SERPINH1, GCNT2, ESCO1, ZSCAN12, MSMO1, LETM1,
RCN1, ZNF84, ENSG00000251675, ENSG00000262660, AC079305.3, SOCS2-AS1, ENSG00000223804, METTL5, ENSG00000280138, Z98752.4, LOC105372988, LOC124904242, TMEM223, OXSM, FCSK, ENSG00000259301, PVRIG, WIPI1, SLC31A2, LINC01293, PLK2, AL161756.1, ENSG00000227482, SSH2, ENSG00000272657,
ETS1, AC010487.3, SMC4, ENSG00000188223, ZDHHC13, KIF11, SLC2A1, C9orf43, VAMP1, MAP2K4, ENSG00000275646, AL807757.2, AARS2, RBMS3, SSR3, C1QTNF6, SCNN1A, FDXR, RPN1, NOCT, RAP1GAP2, TEF, FAM111A, ATG13, IGDCC3,
SMNDC1, PREX1, SPART, ARTN, CALM1, SNORD25, CSRP1, THNSL1, AC068473.5, AL109945.1, RETSAT, ELL3, RNF6, GALK1, PSMC4, PSME3, MED9, CBLC, TMEM59, ZNF23, ENSG00000259251, MTRF1L, WASH2P, RGS3, MRPL43,
AC009133.4, SENP1, PSMG4, SAE1, RING1, PIK3IP1, ENSG00000255507, SCN11A, NSMF, MBTD1, CTC1, KLF16, DNPEP-AS1, DLG2, NFKBIA, TMEM253, IGF2R, ENSG00000254233, CDH18, SHARPIN, AK3, HEYL, CCDC88A, ALCAM, ZFAT,
RNVU1-26, GSTM3, USP43, LDB1, TENT4A, C1orf105, CALCRL, POLRMT, ATXN2L, POLR2I, TRAV13-1, Z82244.2, ARL4D, CLP1, SNX15, LINC02418, SDHD, MRPL3, SYT17, UICLM, FAM234A, ENSG00000255136, ENSG00000267446, TMPPE, IGFLR1,
SYNJ1, EDEM3, CENPC, EEF1AKMT1, PCDH7, HEY1, SNHG3, MAST4, PPP1R8, LINC00240, CCT6A, ENSG00000244513, ENSG00000176222, ENSG00000273129, MTTP, AL031432.3, SAMD14, F11R, C2orf68, TMEM86B, NDUFB11, KRTAP3-1, MLH3, SEPTIN7, ZFP62,
SLC25A14, NUCLEOLIN, GOLM2, CHAC2, PEMT, TMEM161B, ENSG00000223745, EIF2B5, ENSG00000231703, JARID2, ENSG00000283411, ELK3, GEMIN5, KSR1, HLA-B, TMEM106C, CCNG1, PCSK1, SRP68, APOBEC3B, LINC00933, SLC25A45, ENSG00000255835, ENSG00000225205, CDC25C,
CD70, H2AC13, ENSG00000277444, SAMD9, MRPS18C, UPRT, ENSG00000255139, ELOA-AS1, ENSG00000258653, CEP55, AC011498.1, ENSG00000267360, GFM2, PAPOLA, MOV10, TSPAN9, SORD, SLC34A3, TRIM17, CRELD1, ENSG00000263809, SLC38A4, ENSG00000228242, BCOR, BBIP1,
RICTOR, SLC39A1, BRIX1, GSX1, DNAJA2-DT, STXBP1, ENSG00000279901, THADA, ENSG00000259867, ZCWPW2, HSD17B7P2, ZNF778, AC093752.2, ENSG00000120341, SLC35E1, ARID2, ENSG00000235785, ENSG00000233058, STARD13, KLHL8, PAQR9, LGR4, SIRT4, OGFR, BARD1,
TOP2B, TUBB4B, B3GNT3, ENSG00000262879, WRNIP1, HIP1R, QRSL1, RAB5A, GLRX3, INKA2-AS1, PEX16, PSMB4, ENSG00000224647, SKA1, EXOC8, MTND5P11, LOC102723834, AXIN2, LIG4, TMEM132B, APOOL, PPP1R3D, HSD11B1L, ENSG00000230530, POLR1B,
SGSM3, AC010719.1, ZNRD2, SLC16A3, ENSG00000274760, USP27X-DT, MMRN1, RPF1, MFAP3, RNU4ATAC, ENSG00000259424, ENSG00000280426, MCF2L2, SLC12A4, CHD9, LSR, LSM8, ZNF792, FAM32A, C10orf143, CYRIA, IRF5, ENSG00000228737, NCMAP, DMXL2,
RBM3, PJA2, ANKRD2, TRIB3, ABCC3, ENSG00000272459, ZSCAN9, PRANCR

Factor: IRF2 (interferon regulatory factor 2)
